GO term: XTP diphosphatase activity
Species: Drosophila melanogaster
Database: Gene Ontology annotations
Description: Catalysis of the reaction: XTP + H2O = XMP + H+ + diphosphate.
Identifier: GO:0036222
Synonyms: XTP pyrophosphohydrolase activity; XTPase activity
Parent terms: is a nucleoside triphosphate diphosphatase activity
Aspect: molecular function
Evidence codes: IBA biological aspect of ancestor; IEA electronic annotation

Genes annotated directly (1):
- CG8891 (uncharacterized protein): enables, IBA; IEA
